Transcription factor: ZNF19 (zinc finger protein 19)
Species: Homo sapiens
Database: ChEA3 tissue library, retina
Content: genes co-expressed with the factor in samples of this tissue

Co-expressed genes (300):
HYKK, AC008072.1, IQCF3, CCDC30, CA5A, KATNAL2, TTC34, EPPIN, DIPK2B, RP11-307A17.2, PRDM7, TBC1D8B, KIR3DX1, SKINT1L, FBXO24, SPN, OR7E94P, RP11-9J18.1, TCAF2, SLC35E3, ANXA13, USHBP1, HTN3, LINC00680, INO80C,
CYP46A1, WHAMMP2, RP11-749H20.3, KCNV1, ACSM2A, AL138479.3, GYG2P1, HTN1, OR4A14P, PRND, ZNF774, TLR10, ARHGAP15, CTC-281F24.3, LRRC74B, NXNL2, SPATA6L, ABO, TNFRSF9, AC004980.9, ZKSCAN3, ZNF556, RP11-402K9.1, CYB5R5, ASTN2,
IDO2, AP002962.1, MTND6P14, AL356289.1, AC073065.3, EFCAB12, TPM3P9, C8orf34, MORN3, TMEM45A, SPINK9, TCEANC2, CNR2, POTEC, PCDHA4, TAC4, CYP4F8, ZNF200, NECTIN4-AS1, MROH7, TPRXL, HTRA4, PPIAL4G, FRK, FBXO15,
LILRB4, ORC4, CYP4A11, ADGRF1, WHAMMP3, SLFN12L, LHFPL5, RP5-1000K24.2, ASB4, KIAA2012, GLIPR1L2, GOLGA2P11, FIRRM, ANKLE1, CDH26, KLHL6, PLA2G7, NOS1, ZNF383, FCRL5, SULT1B1, AKR1B15, C4orf36, PATE4, SIGLEC8,
DNAH3, KPNA5, TRPM8, SULT1C5P, GRAMD4P3, RDH16, ANKRD20A19P, KLRD1, SHISAL2A, OLA1P3, GABRP, RP11-526A4.1, APOL4, NANOG, TMEM182, NAALADL2, HELB, RP11-167N24.3, CPN2, RPL3L, XAF1, CFAP251, ZSCAN30, ADAMTS4, MIPOL1,
KCNMB1, C5AR2, CCDC125, RP11-536C10.3, IGSF6, RP11-455G16.1, COL28A1, ATP9B, FCGR2B, CYP2B6, AC079753.4, LPAL2, CYB5R4, LINC02898, VWA3B, ARHGAP28, BLOC1S6, HNRNPA1P54, TESPA1, TPTEP1, ABCA9, MUC17, ATP10B, GSTO2, CHP2,
CCDC169, SULT2A1, CYP4F11, PPP5D1P, EFCAB5, IYD, MTND5P32, ACSM2B, TMEM212, MOSPD2, SLC2A5, SPP2, HHLA1, SFTPB, RHOH, APELA, SLC18A1, NME7, CRYBB2P1, SCIMP, CTD-2311M21.2, PACRGL, FAM241A, SEL1L2, SLC19A4P,
PNLIPRP1, HOXB13, ZDHHC15, LMNTD1, ANKRD26P1, KLF8, CEACAM22P, MAB21L3, CCDC122, EFCAB3, MORC4, CFAP54, BTNL9, C12orf76, RP11-286N22.8, ATAD3C, PATE2, TMEM213, CHST12, LDHAL6CP, TCF23, C2orf81, FCAR, PGBD2, TOGARAM2,
RP11-386I23.1, ACADSB, FOXL2NB, TNIP3, FGF13, ALG11, MCOLN2, FSIP2, MTCO3P17, TMC2, ADGRF2P, CASP10, OPRM1, SPATA2P1, SLC11A1, NPAP1, FAM221A, SPTLC3, CFAP69, SLC27A5, NPB, MYLK3, FCRL3, MYORG, MS4A2,
TAMM41, HTR3B, ZNF506, C2orf92, OFCC1, DYNAP, ZNF480, TMEM116, NFX1, ZNF571, CD84, TMEM236, TSLIG3C, MTND5P35, OLR1, CYP2C9, PTPRC, GADL1, SHC4, ALG14, CTB-159G17.3, GNRHR2, CD1A, SUCLG2P4, SACK1F,
AL596220.1, CYSLTR1, ZNF630, OR2A9P, RP11-128B16.5, F2RL3, C4BPB, LIMS3, SLC38A6, MTND5P13, RCSD1, DELEC1, RP11-47I22.4, MTCO3P13, MYOM3, RP5-1063M23.3, CFAP107, RP11-159F24.2, MTRFR, KLHL33, MS4A10, CAPS, FAM153CP, ASB3, IGFL2,
HLA-L, REDIC1, SRD5A1, GBP4, PGBD4, FAM181B, RP11-74M13.4, CIBAR2, ZNF670-ZNF695, FAM47E, DPPA4, IL12RB1, CCDC144A, SSX2, NEDD4, MAS1, WDPCP, MTND5P9, SLC25A45, REXO1L1P, CACNB4, SFT2D2, WTIP, HLA-DQA1, BORCS8
